GO term: spinal cord oligodendrocyte cell fate specification
Species: Mus musculus
Database: Gene Ontology annotations
Description: The process in which a cell becomes capable of differentiating autonomously into an oligodendrocyte in an environment that is neutral with respect to the developmental pathway.
Identifier: GO:0021530
Parent terms: is a oligodendrocyte cell fate specification; part of spinal cord oligodendrocyte cell differentiation
Aspect: biological process
Evidence codes: IDA direct assay; IMP mutant phenotype

Genes annotated directly (3):
- Ascl1 (achaete-scute family bHLH transcription factor 1): acts upstream of or within, IMP (occurs in spinal cord) PMID:18287202
- Nkx2-2 (NK2 homeobox 2): acts upstream of or within, IDA (occurs in spinal cord) PMID:18287202
- Olig2 (oligodendrocyte transcription factor 2): acts upstream of or within, IDA (occurs in spinal cord) PMID:18287202
